Disease: CADASIL
Species: Homo sapiens
Database: Orphanet rare diseases and associated genes
Description: CADASIL (Cerebral Autosomal Dominant Arteriopathy with Subcortical Infarcts and Leukoencephalopathy) is a hereditary cerebrovascular disorder characterized by mid-adult onset of recurrent subcortical ischemic stroke and cognitive impairment progressing to dementia in addition to migraines with aura and mood disturbances seen in about a third of patients.
Identifier: ORPHA:136
Parent terms: is a Rare cerebrovascular dementia; is a Genetic cerebral small vessel disease; is a Rare genetic disorder with progressive retinal vasculopathy as a major feature; is a Rare disorder with progressive retinal vasculopathy as a major feature

Associated genes (1):
- NOTCH3 (notch receptor 3): disease-causing germline mutation(s), PMID:20301673
